primary ciliary dyskinesia 44
Xenopus laevis, Alliance of Genome Resources disease annotations

A primary ciliary dyskinesia characterized by recurrent sinopulmonary infections, defective mucociliary clearance, short respiratory epithelial cell motile cilia with decreased motility, and absence of situs inversus that has material basis in homozygous or compound heterozygous mutation in the NEK10 gene on chromosome 3p24.1.

Identifier: DOID:0111851
Synonyms: CILD44; primary ciliary dyskinesia 44 without situs inversus
Parent terms: is a autosomal recessive disease; is a primary ciliary dyskinesia
Evidence codes: IEA electronic annotation

Associated genes (1):
- nek10.L (NIMA-related kinase 10 L homeolog): implicated via orthology, IEA based on NEK10 (Hsa)
